GO term: CoA-ligase activity
Species: Aspergillus nidulans FGSC A4
Database: Gene Ontology annotations
Description: Catalysis of the reaction: substrate + ATP + CoASH = AMP + diphosphate + substrate-CoA.
Identifier: GO:0016405
Parent terms: is a acid-thiol ligase activity
Child terms with annotated genes: acetyl-CoA synthetase activity (1); succinate-CoA ligase activity (3); acetoacetate-CoA ligase activity (3); fatty acid-CoA ligase activity (21)
Aspect: molecular function
Evidence codes: IBA biological aspect of ancestor

Genes annotated directly: enables, IBA (20):
- afeA (adenylate-forming enzyme AfeA)
- AN10074
- ANIA_00016 (uncharacterized protein)
- ANIA_00398 (acyl--CoA ligase)
- ANIA_00649 (acyl--CoA ligase)
- ANIA_00801 (uncharacterized protein)
- ANIA_02064 (putative NRPS-like enzyme)
- ANIA_02674 (acyl--CoA ligase)
- ANIA_03490 (uncharacterized protein)
- ANIA_04201 (putative AMP-binding domain protein)
- ANIA_05990 (acyl--CoA ligase)
- ANIA_07631 (acyl--CoA ligase)
- ANIA_08620 (uncharacterized protein)
- ANIA_09081 (uncharacterized protein)
- ANIA_09216 (acyl--CoA ligase)
- ANIA_10657 (acyl--CoA ligase)
- easD
- micA
- nlsA
- tdiA

Further genes annotated to more specific terms (28):
ANIA_10297 ANIA_05272 ANIA_01103 ANIA_04659 ANIA_02295 ANIA_06649 ANIA_06766 ANIA_00562 ANIA_08280 sidI faa4 ANIA_10035 ANIA_08810 ANIA_02924 facA ANIA_07000 ANIA_01680 ANIA_04397 ANIA_06444 ANIA_08105 ANIA_10486 ANIA_01193 ANIA_04827 ANIA_03417 ANIA_05192
ANIA_05877 ANIA_01482 ANIA_05833
